Disease: X-linked lymphoproliferative syndrome 2
Species: Mus musculus
Database: Alliance of Genome Resources disease annotations
Description: A lymphoproliferative syndrome characterized by X-linked inheritance, immune dysregulation after viral infect that may include lymphohystiocytosis, hypogammaglobulinemia and/or splenomegaly and that has material basis in mutation in the XIAP gene on chromosome Xq25.
Identifier: DOID:0060706
Synonyms: XIAP deficiency; XIAP-RELATED DISORDER; X-LINKED LYMPHOPROLIFERATIVE DISEASE DUE TO XIAP DEFICIENCY; XLP2
Parent terms: is a lymphoproliferative syndrome; is a X-linked recessive disease
Evidence codes: IEA electronic annotation

Associated genes (1):
- Xiap (X-linked inhibitor of apoptosis): implicated via orthology, IEA based on XIAP (Hsa)
